# ACETOXOLONE

Organism: Homo sapiens
Source: Probes & Drugs

Targets (5):
- CES2 (carboxylesterase 2): biochemical pActivity 4.39
- HSD11B1 (hydroxysteroid 11-beta dehydrogenase 1): cellular pActivity 5.46
- HSD17B1 (hydroxysteroid 17-beta dehydrogenase 1): cellular pActivity 4.73
- HSD17B2 (hydroxysteroid 17-beta dehydrogenase 2): cellular pActivity 5.42
- HSD11B2 (hydroxysteroid 11-beta dehydrogenase 2): cellular pActivity 6.12
